Organism: Mus musculus
Source: Gene Ontology annotations
Aspect: biological process
Evidence codes: IEA electronic annotation

Genes annotated directly (1):
- Cfl1 (cofilin 1, non-muscle): involved in, IEA

Further genes annotated to more specific terms (13):
Arpc2, Lrrk2, Cav3, Ptafr, Hnf1a, Zc3h12a, Plcb1, Cdk4, Golph3, Foxp1, Nfatc4, Larp1, Zfp683

GO term: cellular response to ether
Any process that results in a change in state or activity of a cell (in terms of movement, secretion, enzyme production, gene expression, etc.) as a result of a ether stimulus.
Identifier: GO:0071362
Parent terms: is a response to ether; is a cellular response to oxygen-containing compound
Child terms with annotated genes: cellular response to rapamycin (4); cellular response to 2-O-acetyl-1-O-hexadecyl-sn-glycero-3-phosphocholine (1); cellular response to ionomycin (7); cellular response to curcumin (1)
